DGIdb Drug Targets 2026
Organism: Homo sapiens
Source: Harmonizome
Sets of proteins targeted by drugs by data aggregation

## SODIUM ASCORBATE
Genes: G6PD

## MEK INHIBITOR GDC-0623
Genes: KRAS

## TOSUFLOXACIN TOSYLATE
Genes: PLK1, KDM4A, NFE2L2

## COMPOUND 8IC [PMID: 19081254]
Genes: CCR4

## COMPOUND 18 [PMID: 38090813]
Genes: LGMN

## MET-MET-TRP-LEU-LEU
Genes: FPR1

## MLN-0415
Genes: IKBKB

## SX-517
Genes: CXCR2

## FLUTICASONE/SALMETEROL
Genes: ZNF432, IL10, IL17A, CHRM2

## ASPARTAME
Genes: TAS1R2

## PHM
Genes: VIPR1

## AMIKACIN SULFATE
Genes: MRPL36, RPSA

## MG-277
Genes: CRBN

## PROGLUMIDE
Genes: CCKAR, CCKBR

## TRIPELENNAMINE HYDROCHLORIDE
Genes: HRH1, KDM4E

## OMBURTAMAB
Genes: TNC

## A-395
Genes: EED

## TRIMETHYL-[3-(TETRADECANE-1-SULFONYLAMINO)-PROPYL]-AMMONIUM IODIDE
Genes: RHOB

## ML1-SA1
Genes: MCOLN1

## CLOFIBRIC ACID
A monocarboxylic acid that is isobutyric acid substituted at position 2 by a p-chlorophenoxy group. It is a metabolite of the drug clofibrate. (Chemical Entities of Biological Interest Ontology, CHEBI_34648)
Genes: CYP2D6

## NBI-74330
Genes: CXCR3

## ANALOG 32 [PMID:18543899]
Genes: SSTR4, SSTR2

## TALAMPANEL
A benzodioxole that has formula C19H19N3O3. (Chemical Entities of Biological Interest Ontology, CHEBI_34992)
Genes: GRIA1, GRIA2, GRIA4, GRIA3

## WAY-181187
Genes: HTR6

## COMPOUND 11 [PMID: 26431428]
Genes: MAP3K12, MAP2K7, MAP2K4, MAPK10, MAPK8

## PDGF RTK INHIBITOR
Genes: PDGFRB

## AT-121
Genes: OPRL1, OPRM1

## DYNORPHIN-(1-11)
Genes: OPRD1, OPRK1, OPRM1

## TESAMORELIN ACETATE
Genes: GHRHR

## [SER11](N-CNP,C-ANP)PBNP2-15
Genes: NPR2

